# GO0006346 methylation dependent chromatin silencing

Organism: Mus musculus
Source: miEAA, miRWalk GO mature

microRNAs (10):
mmu-miR-29b-3p, mmu-miR-136-5p, mmu-miR-468-3p, mmu-miR-30e-5p, mmu-miR-17-5p, mmu-miR-324-3p, mmu-miR-541-5p, mmu-miR-29a-3p, mmu-miR-7b-5p, mmu-miR-124-3p
